Organism: Mus musculus
Source: CellMarker 2.0
Tissue: Pancreas
Condition: Pancreatic tumor

Marker genes (3):
- Gsr (glutathione reductase): reported as Gr1; experiment (PMID 33158848)
- Ptprc (protein tyrosine phosphatase receptor type C): experiment (PMID 33158848)
- Itgam (integrin alpha M): experiment (PMID 33158848)

Cell type: Neutrophil, Pancreas, Pancreatic tumor
Cell Ontology: CL:0000775
Papers: Epigenetic and Transcriptional Control of the Epidermal Growth Factor Receptor Regulates the Tumor Immune Microenvironment in Pancreatic Cancer. Cancer discovery 2020 (PMID 33158848)
